15992799-table2
Homo sapiens, Harmonizome dataset GeneSigDB Published Gene Signatures

Study: PMID:15992799
Link: http://genesigdb.org/genesigdb/signaturedetail.jsp?signatureId=15992799-table2
Set type: PubMedID
Association: gene-PubMedID associations by PubMedID of publication reporting gene signature
Measurement: association by data aggregation

Genes (15):
- EIF3J (eukaryotic translation initiation factor 3 subunit J)
- EIF4EBP1 (eukaryotic translation initiation factor 4E binding protein 1)
- F2R (coagulation factor II thrombin receptor)
- GFER (growth factor, augmenter of liver regeneration)
- IARS1 (isoleucyl-tRNA synthetase 1)
- MDFIC (MyoD family inhibitor domain containing)
- NUP35 (nucleoporin 35)
- PLS3 (plastin 3)
- PPA1 (inorganic pyrophosphatase 1)
- RSL1D1 (ribosomal L1 domain containing 1)
- TRIP6 (thyroid hormone receptor interactor 6)
- TXNL1 (thioredoxin like 1)
- UMPS (uridine monophosphate synthetase)
- UTP20 (UTP20 small subunit processome component)
- UTP4 (UTP4 small subunit processome component)
